Organism: Danio rerio
Source: Gene Ontology annotations
Aspect: cellular component
Evidence codes: ISS sequence or structural similarity

Genes annotated directly (1):
- rnmt (RNA (guanine-7-) methyltransferase): part of, ISS

GO term: mRNA cap methyltransferase RNMT:RAMAC complex
A protein complex that consists of RNA guanine-7 methyltransferase (RNMT) and RNA guanine-7 methyltransferase activating subunit (RAMAC) and is involved in mRNA cap methylation.
Identifier: GO:0160130
Parent terms: is a methyltransferase complex
